# GSK 690693

Organism: Homo sapiens
Source: Enrichr library HMS LINCS KinomeScan
Set type: protein targets of a drug or compound
Resource: http://lincs.hms.harvard.edu/kinomescan/

Genes (9):
KPCE, AKT3, PAK5, AKT1, PKNB, KPCL, AKT2, PRKX, KGP2
